Disease: degenerative disc disease
Species: Xenopus tropicalis
Database: Alliance of Genome Resources disease annotations
Description: A bone deterioration disease that has material basis in gradual dehydration and tears located in intervertebral disc.
Identifier: DOID:90
Synonyms: degenerative intervertebral disc; degenerative intervertebral disk; Disc Degeneration; Disc Degradation; Disk Degeneration; Disk Degradation
Parent terms: is a bone deterioration disease
Evidence codes: IEA electronic annotation

Associated genes (31):
- ngfr (nerve growth factor receptor): implicated via orthology, IEA based on Ngfr (Rno)
- mmp1 (matrix metallopeptidase 1): implicated via orthology, IEA based on Mmp1 (Rno)
- becn1 (beclin 1, autophagy related): marker via orthology, IEA based on Becn1 (Rno)
- mmp13l (matrix metallopeptidase 13 (collagenase 3) like): marker via orthology, IEA based on Mmp13 (Rno)
- col1a1 (collagen, type I, alpha 1): implicated via orthology, IEA based on COL1A1 (Hsa)
- hif1a (hypoxia inducible factor 1 subunit alpha): marker via orthology, IEA based on Hif1a (Rno)
- thbs2 (thrombospondin 2): implicated via orthology, IEA based on THBS2 (Hsa)
- postn (periostin, osteoblast specific factor): marker via orthology, IEA based on POSTN (Hsa), Postn (Rno)
- col9a3 (collagen, type IX, alpha 3): implicated via orthology, IEA based on COL9A3 (Hsa)
- ngf (nerve growth factor): implicated via orthology, IEA based on Ngf (Rno)
- gsk3b (glycogen synthase kinase 3 beta): marker via orthology, IEA based on GSK3B (Hsa)
- fos (FBJ murine osteosarcoma viral oncogene homolog): marker via orthology, IEA based on Fos (Rno)
- elavl1 (ELAV like RNA binding protein 1): marker via orthology, IEA based on ELAVL1 (Hsa), Elavl1 (Rno)
- col10a1 (collagen, type X, alpha 1): marker via orthology, IEA based on Col10a1 (Rno)
- adamts5 (ADAM metallopeptidase with thrombospondin type 1 motif 5): marker via orthology, IEA based on Adamts5 (Rno)
- atg7 (autophagy related 7): implicated via orthology, IEA based on Atg7 (Rno)
- bdnf (brain-derived neurotrophic factor): marker via orthology, IEA based on BDNF (Hsa)
- gdnf (glial cell derived neurotrophic factor): marker via orthology, IEA based on GDNF (Hsa)
- cilp (cartilage intermediate layer protein): implicated via orthology, IEA based on CILP (Hsa)
- col2a1 (collagen, type II, alpha 1): marker via orthology, IEA based on Col2a1 (Rno)
- LOC100489735 (matrix metalloproteinase-18): marker via orthology, IEA based on Mmp3 (Rno)
- LOC100491214 (matrix metalloproteinase-18): marker via orthology, IEA based on Mmp3 (Rno)
- map1lc3a (microtubule associated protein 1 light chain 3 alpha): marker via orthology, IEA based on Map1lc3a (Rno)
- adamts4 (ADAM metallopeptidase with thrombospondin type 1 motif 4): marker via orthology, IEA based on Adamts4 (Rno)
- timp1 (TIMP metallopeptidase inhibitor 1): implicated via orthology, IEA based on Timp1 (Rno)
- pappa (pappalysin 1): marker via orthology, IEA based on PAPPA (Hsa)
- LOC100491547 (matrix metalloproteinase-18): marker via orthology, IEA based on Mmp3 (Rno)
- acan (aggrecan): implicated via orthology, IEA based on Acan (Rno)
- ccr2 (chemokine (C-C motif) receptor 2): marker via orthology, IEA based on Ccr2 (Rno)
- crk (v-crk avian sarcoma virus CT10 oncogene homolog): marker via orthology, IEA based on Crk (Rno)
- aspn (asporin): implicated via orthology, IEA based on ASPN (Hsa) | marker via orthology, IEA based on ASPN (Hsa)
